# regulation of organelle organization

Organism: Homo sapiens
Source: Harmonizome dataset GO Biological Process Annotations 2015
Set type: biological process

Any process that modulates the frequency, rate or extent of a process involved in the formation, arrangement of constituent parts, or disassembly of an organelle. (Gene Ontology, GO_0033043)

Genes (937):
ERCC4, OR2A4, NEK6, PHF1, STMN3, MUL1, RABGAP1, HAX1, HDAC2, MOS, INSR, EVL, CCL24, PLEKHH2, TMSB10, PRKCE, HDAC5, WAPL, ATAT1, YWHAG, PPM1F, FES, SKA1, ARRB2, ANXA5,
CDK5, GDF5, FHOD3, ARL2, KMT2B, RAB3GAP2, HAPLN1, ATXN2, PLCB1, RAB3A, FLCN, MALSU1, ACTR3B, DSTN, MRPS10, FIS1, TBC1D10B, IL1A, LPIN1, LATS1, PLK1, SLIT2, PEX13, PDGFRA, TERF1,
WNT3A, CTNNB1, EVI5L, RDX, CCL11, PTK2, TBC1D2, STX2, SFRP4, ANAPC5, SH3BGRL3, SNRPB, RTF1, ABI2, MVB12A, PRKCD, CA7, MYB, MUC1, MECP2, CCN2, EDN1, TBC1D13, SORBS3, ANAPC7,
MAP9, CYFIP1, MIEF2, EVA1B, CRIPAK, POT1, TBC1D1, MAD1L1, CAMK2D, TEX38, RFWD3, ACTR3, MACROH2A1, ARPC1B, PARK7, H1-5, ANAPC1, FAM131B, PFKP, PFN2, ADAMTS7, KNTC1, RGCC, NEUROG1, APC,
HORMAD1, MTM1, C5, PNPO, JMY, PHPT1, CORO1B, FOXP3, APOBEC1, SLC1A3, PYGO2, VPS4B, BUB1, HRAS, LIG3, LMAN1, CIDEB, RNF20, MAPK1, TACSTD2, BAG4, GPER1, BCOR, STX5, SGSM3,
ADRB2, MAP2K1, RIMS3, SPIRE1, ARPC5L, UBE2D1, INF2, RACGAP1, ZNHIT1, ELAPOR1, SEC22B, FUZ, RHOD, TOM1L1, CCDC88A, STAT2, ANXA1, CHORDC1, BRD7, WASF2, SKA2, STK32A, SYT3, ASAP3, SKI,
TREM1, TAL1, ARAP1, NCK1, MAPT, TEX14, BTC, GPM6B, OGT, TNKS2, MAP1LC3B, SERPINB10, CDK13, TSG101, EPGN, TRIM37, CHMP5, KNSTRN, S1PR1, TBC1D22B, CPAP, FKBP4, CLTRN, BCL2L1, P2RX7,
IQGAP2, ERCC1, ARFGEF1, KDM3A, TBC1D30, ANXA2, CHMP1A, BMP10, ARID5A, ROCK1, TBC1D5, ZEB2, INPP5J, PTK2B, SFRP1, CPLANE2, LRP1, BAD, SLC35F6, TRIM9, ARHGEF10, TMOD3, ATG7, PROX1, JDP2,
PPY, PIWIL2, PAXIP1, DMTN, CD28, WBP2, PSMD10, MAVS, DHX36, BCL6, NPHS1, PLOD2, HAP1, TMEM203, FGF13, TLK1, CHMP4A, SDCBP, TMSB4Y, CAV2, MFF, CUL9, TMOD2, TWF1, TBC1D8,
ZNF207, SMC5, GPR65, RAB33A, YWHAQ, CDC42EP3, SPTB, MYLK, TLK2, EML4, CLIP3, LIMK1, TAOK1, BIK, DNAAF2, AFAP1, CDC27, ATG13, RUVBL2, SMAD3, AMBRA1, OSM, SLC35C1, MSX1, CYLD,
SLC37A4, OMA1, PRKD2, DIXDC1, ALMS1, ADD2, GATA2, TACR1, CENPV, NCKAP1L, ROCK2, KRCC1, DAPK3, CSF3, TEK, LRRK2, SLC25A5, ZW10, ATRX, AURKB, ECT2, CSNK2A1, PDCD5, SAR1A, TNKS,
RNF40, ABL2, MYLK3, PINK1, NEXN, STOM, CORO1A, CTSV, MAP1A, PSRC1, LSM4, CAPS, RALB, RNF4, TRIP12, KIRREL1, BECN1, SPECC1L, KANK1, TBC1D2B, ARPC2, CIT, OTUB1, S100A9, SLAMF1,
SPTBN4, PPIF, BMP7, DLGAP5, NDUFB9, CELSR1, MDH1, CXCL12, NCK2, ACD, STOML2, NCKAP1, RAB7A, ARRB1, SPTA1, BAX, TTK, FBXO43, MID1IP1, SART3, FMN1, WHAMM, PICK1, VEGFA, CAMSAP2,
PARP10, MSH2, CD163L1, AKT1, TRPS1, LENG9, YLPM1, CCNB1, YWHAB, PRKD1, MAD2L2, EED, DPPA2, SSH3, WASHC1, MARK2, GMIP, CRNKL1, CIB1, VPS37B, CFL1, PDXP, S100A10, AVP, TBC1D7,
KIF11, TBC1D19, KDM5A, PDGFB, SNRPF, PPFIA1, L3MBTL1, MYOM1, YWHAE, TMOD1, SIRT1, PLK2, VAT1, FBXO5, TGFA, RAD1, GCG, DMRT1, NOL3, MMP9, ACAA2, XPO1, STMN4, LRP5, TXLNA,
TMEM102, SETMAR, PPP3CC, NUSAP1, E2F1, NEB, RAB1B, TMOD4, HSF2BP, SPTBN5, SNW1, SPAST, NPM1, MTBP, EPHA5, DHODH, WAS, XRCC3, AVIL, MAP3K1, ANAPC4, TMEM39A, RAB3GAP1, LMOD1, CCNF,
TBC1D10C, WDHD1, HOXA13, STAM, EDN3, PLK4, TBC1D4, INPP5K, MYCBP2, MTG2, ANAPC11, SPTBN2, AURKAIP1, DYNLL2, ILK, COX8A, LARP1B, KIF9, COA3, BMF, SCFD1, PKMYT1, NF2, PKHD1, CLIP1,
NSUN4, GPX1, ALPK1, SEMA5A, PPARGC1A, MYOC, MPV17L, TNF, SLC39A12, KRT15, CDK5RAP2, SDC1, ARPC5, SUPT3H, APOA1, BLOC1S1, S100A8, LIF, VASP, BCL2L11, CAMSAP3, ARFIP2, DOC2B, SENP6, PDCD6IP,
AXIN2, STMN1, VPS41, OBSCN, MTG1, SPIRE2, CLIC4, CDC42EP1, CASP8, JAM3, INSIG1, ZCCHC17, PSMG2, TPR, RHOQ, CHMP2B, BNIP3, JARID2, CCL26, PRDM9, PID1, GRIK5, CSNK2A2, MOAP1, MAD2L1,
BAK1, BAIAP2L1, EPHA1, PDE3A, RGS2, TRIM54, WNT4, ARHGEF5, GSK3B, ATXN2L, CALCB, C15orf62, ARFIP1, VDAC3, SNCA, BRCA1, SPTAN1, NUP93, CCR7, ABL1, ADD1, RAB33B, TERF2IP, LRPPRC, CAPZA1,
PLXNA3, GABRA5, GSK3A, TFDP1, TBC1D10A, HDAC6, ARHGAP6, PARL, PPM1E, USP6NL, CLASP2, WNT5A, TBC1D14, SRC, ARPC1A, NMT1, OPA1, FAM13B, F2RL1, BCL2, MAP1S, ZNF189, IGF1R, DYNLT1, MTOR,
CDC6, MAPRE1, CAMK1, SHANK3, SPICE1, UCN, HDAC8, TAC1, ARPC3, PDK1, IWS1, HIGD1A, SEC24B, VANGL2, SKA3, LONP1, PADI2, SURF4, EVI5, HRG, BUB3, TPX2, MEN1, ITPKC, PATL2,
UQCC2, CSF2, SPAG5, SREBF1, TET1, UQCC1, PGK2, CDK9, MARCHF5, TBC1D17, CALR, CSPG5, NIPBL, DMRTC2, RAPGEF3, PRKG1, CAPZB, SH2B1, CNOT1, ALOX15, UBE2N, FANCC, CAPN6, CENPF, CAMK2B,
F11R, ANAPC2, PLEK, TRIAP1, PFDN2, PYCARD, EFNA5, EIF2S1, CHST3, CAPZA3, ATP1B1, GOLPH3, ARHGEF15, UBR5, GMFB, ICAM1, SLCO1A2, RPS6KA2, STX18, STMND1, CNOT6L, PMAIP1, CUL7, TBC1D21, ODAD3,
SNAI2, CLVS1, DAZL, MTHFR, VPS16, MYH11, WNT11, CRK, TBC1D22A, COA8, IFT20, CDC42, CHMP1B, LCP1, GMFG, LMOD2, MPV17L2, PRKAR1A, NEK2, CDC42EP4, PPP3R1, CDKN1B, NEFM, MAPK8, RCC1,
DNMT1, HTRA2, LIMA1, TBC1D25, MSX2, PRKN, EREG, KMT2A, TBC1D9B, BMP4, FGFR2, FANCF, EID1, C2CD5, NCOR1, FHOD1, INS, CD93, USP17L2, NR2C2, PAN3, VILL, TOM1L2, NES, DZANK1,
SBDS, DRD3, MID1, LMOD3, ANLN, CEP295, CSF1R, UBE2C, WASF1, CHEK1, ACIN1, ACTR2, FAM162A, NME6, YWHAH, ARF6, KIAA1549L, MAPK3, FZR1, SLC6A1, BRK1, MAP2K2, IGF1, SIN3A, ESPL1,
REP15, AICDA, SYT4, PARP3, STMN2, VPS18, NOC2L, CDC16, RICTOR, CUL3, SLC22A3, TBC1D20, DKKL1, BUB1B, MYADM, SSH1, KRT6A, KRT73, IER3, VDAC1, MEF2C, FZD10, PDGFA, GRB2, KLHL22,
SNF8, CLASP1, TENM1, PML, RPS6KA5, FGF8, ZNF593, NTHL1, ATP5IF1, ACTR3C, PIK3CA, TBCD, RHOA, GEN1, SFN, DLC1, IL5, HRK, RASA1, TRPV4, ANKRD27, CTR9, PAK1, MYC, LMNA,
SIRT2, CTCF, SQSTM1, BBS4, VPS4A, MAD2L1BP, EPHA3, PIN1, TADA3, BST2, NPM2, ARHGEF2, UBE2E1, CEP250, PAX5, AKR1E2, CCDC8, MYO5A, C1QBP, MAP6D1, HPR, PTGER4, CDC23, SYT1, PFN1,
PRMT5, EML2, IGF2, CD2AP, NOX4, FCGR3B, KISS1R, SIGLEC15, PAF1, TP53, TNFSF10, SLC9A1, VIL1, CAPG, SLC1A4, CKAP2, ATM, MBD5, MLLT11, YWHAZ, RBIS, BAIAP2, CHMP4B, GPR3, TMED9,
EPS8, SNRPD1, LMCD1, PPP1R9B, PDGFRB, P2RX5, SHROOM2, SNTG1, ITGB1BP1, PRELID1, CTBP1, MEX3C, PEX3, CEP76, WASL, BCAS3, CHMP4C, TMEM67, CFL2, DNMT3B, SSH2, CCL21, MSTN, EGF, PREX1,
AURKA, CAV3, BOC, TSC1, IL1B, CNOT6, TERF2, TBC1D24, HCAR1, RAB6C, CDC26, MIEF1, BORA, NSMCE2, CNOT2, FGFBP1, NUBP1, CDC20, CDCA5, TGFB1, MLST8, ATG5, SCIN, RAC1, PI4K2A,
SERPINF2, SUPT6H, IFT140, MYOCD, STXBP1, SYNPO, YIPF1, TRIOBP, CTCFL, STIL, BID, CDC25C, BMERB1, RB1, RCC2, BRAF, CHAF1B, PTEN, OBSL1, KATNB1, GSN, PHIP, ARF1, FER, SHANK1,
PAK3, NTF3, TBC1D16, SLAIN2, CAPN2, TIGAR, TWF2, CDC42EP5, SET, GFI1B, PAXBP1, GRHL3, FABP1, ASB2, IPPK, NTRK3, KCNK3, MAP3K12, CAPZA2, TMEM39B, RPS6KA4, FXN, DYNLL1, TPM1, CDK5R1,
UBE2B, SDC4, AKT2, HGF, ZNF335, STXBP6, CTTN, TAF7, MTF2, PAX7, NANOS2, AP1AR, TINF2, MRPS2, ANAPC10, CENPE, FGFR3, ANK1, PLXNB1, CARMIL1, DPF3, KDM1A, TMSB4X, SMURF1, PLA2G6,
HCK, CHMP2A, SEMA3E, ARHGEF19, ESPN, TBC1D15, PKD1, RNF5, KIF20B, SKIC8, TWIST1, MTSS1, GATA3, NOS1, MYO1F, PLAUR, DNM1L, ASXL2, CEP131, WEE2, GZMB, MGARP, SPI1, CDC42EP2, PHYHIP,
PHF19, ATG3, ZNF205, NAP1L2, SLC35B3, IST1, SPTBN1, TRIM27, DLG1, ACTRT1, IFT88, PIF1

Link: http://amigo.geneontology.org/amigo/term/GO:0033043
